Organism: Caenorhabditis elegans
Source: WormEnrichr library GO Biological Process GeneRIF
Set type: genes linked to the term through PubMed papers that mention both

Genes (81):
air-1, alg-1, apr-1, arx-7, bub-3, capg-1, cdc-25.2, cdk-1, cdt-1, cep-1, chc-1, com-1, cul-2, cyb-3, daf-12, dapk-1, dpy-26, dpy-27, dpy-28, dsh-2, elt-2, emr-1, etc-1, fbf-2, fzr-1,
fzy-1, gei-17, gld-1, glp-1, ham-3, him-5, him-6, hpl-2, ify-1, kin-18, klp-19, lem-2, lem-3, let-7, let-99, lin-41, mig-5, mir-35, mpk-1, mus-81, ndc-80, nhr-25, nono-1, npp-3, oma-1,
oma-2, osm-11, pal-1, pgl-1, pinn-1, plk-1, pry-1, puf-8, rsd-2, rsd-6, sacy-1, san-1, sas-5, scc-3, skn-1, slx-1, smc-5, smc-6, smcl-1, spr-5, ssup-72, swsn-2.2, sydn-1, sys-1, tcc-1,
top-2, ubc-18, ubxn-2, ubxn-3, vrk-1, wapl-1

Gene set: regulation of nuclear division (GO:0051783)
